# Carcinoma in situ of skin

Organism: Homo sapiens
Source: Enrichr library PheWeb 2019
Set type: genes mapped to variants associated with a trait
Resource: http://pheweb.sph.umich.edu/

Genes (27):
TBC1D19, NDUFB6, MC1R, ENSG00000198211, ZNF276, CDC42SE2, IDO1, TFB1M, DEF8, IRF4, OSR1, PBX1, VPS9D1, TIAM2, TBX15, GATB, FANCA, PDPN, EXOC2, ESRRG, MTPN, DBNDD1, DIPK2A, CENPBD1P, FHIT,
ADAM2, SBK1
